Organism: Schizosaccharomyces pombe
Source: PomBase single-locus phenotype annotations

Genes whose perturbation gives this phenotype (1):
- sum1 (translation initiation factor eIF3i): sum1+ (wild_type, Overexpression, microscopy) PMID:9560390

Phenotype: abnormal mitotic cell cycle regulation during cellular response to osmotic stress
A cellular response phenotype observed in the vegetative growth phase of the life cycle in which the regulation of the mitotic cell cycle in response to osmotic stress is abnormal.
Identifier: FYPO:0003402
Synonyms: abnormal cell cycle regulation during cellular response to osmotic stress; abnormal cell cycle regulation during cellular response to osmotic stress during mitotic cell cycle; abnormal mitotic cell cycle regulation during cellular response to osmotic stress during vegetative growth; abnormal mitotic cell cycle regulation in response to osmotic stress
Parent terms: is a abnormal regulation of mitotic cell cycle; is a abnormal cellular process during vegetative growth
